# Arachidonic Acid (d8) TTD 00002121

Organism: Homo sapiens
Source: Enrichr library DSigDB
Set type: genes related to a drug: targets, kinase assay hits, perturbation signatures and literature links
Resource: http://tanlab.ucdenver.edu/DSigDB/DSigDBv1.0/

Genes (17):
HSD17B10 GFER OXTR MAPT RECQL PLA2G7 POLK ALOX15 PTGS1 USP1 TDP1 KAT2A EHMT2 ALDH1A1 VDR HPGD KDM4E
